Term: developmental and epileptic encephalopathy 4
Species: Homo sapiens
Database: DISEASES (Jensen lab), knowledge channel; confidence from 1 to 5
Description: A developmental and epileptic encephalopathy characterized by onset of tonic seizures in early infancy and severely impaired psychomotor development that has material basis in heterozygous mutation in the STXBP1 gene on chromosome 9q34.1.
Identifier: DOID:0080436
Synonyms: DEE4; early infantile epileptic encephalopathy 4; EIEE4; STXBP1-related disorder
Parent terms: is a early infantile epileptic encephalopathy; is a autosomal dominant disease; is a developmental and epileptic encephalopathy

Genes annotated directly (1):
- STXBP1 (syntaxin binding protein 1): confidence 5, MedlinePlus
